Organism: Bos taurus
Source: Gene Ontology annotations
Aspect: molecular function
Evidence codes: IBA biological aspect of ancestor; IEA electronic annotation

Genes annotated directly (3):
- TET1: enables, IEA; IBA
- TET2: enables, IEA; IBA
- TET3: enables, IEA

GO term: DNA 5-methylcytosine dioxygenase activity
Catalysis of the reaction: 5-methylcytosine (5mC) in DNA + 2-oxoglutarate + O2 = 5-hydroxymethylcytosine (5hmC) in DNA + succinate + CO2. This reaction is the first step in the removal of cytosine methylated on position 5 in double-stranded DNA. This activity can iteratively oxidize 5hmC to 5-formylcytosine (5fC) and to 5-carboxylcytosine (5caC).
Identifier: GO:0070579
Parent terms: is a 2-oxoglutarate-dependent dioxygenase activity; is a catalytic activity, acting on DNA
